GO term: regulation of Wnt signaling pathway, planar cell polarity pathway
Species: Mus musculus
Database: Gene Ontology annotations
Description: Any process that modulates the frequency, rate or extent of Wnt signaling pathway, planar cell polarity pathway.
Identifier: GO:2000095
Synonyms: regulation of PCP pathway; regulation of Wnt receptor signaling pathway, planar cell polarity pathway; regulation of Wnt receptor signalling pathway, planar cell polarity pathway; regulation of Wnt-activated signaling pathway, planar cell polarity pathway
Parent terms: is a regulation of non-canonical Wnt signaling pathway
Regulates: regulates Wnt signaling pathway, planar cell polarity pathway
Child terms with annotated genes: negative regulation of Wnt signaling pathway, planar cell polarity pathway (4); positive regulation of Wnt signaling pathway, planar cell polarity pathway (8)
Aspect: biological process
Evidence codes: IBA biological aspect of ancestor; IEA electronic annotation; IGI genetic interaction; IMP mutant phenotype; ISO sequence orthology; ISS sequence or structural similarity

Genes annotated directly (5):
- Dact1 (dishevelled-binding antagonist of beta-catenin 1): acts upstream of or within, IGI with Vangl2 (regulates Wnt signaling pathway, planar cell polarity pathway) PMID:19701191 | involved in, IMP PMID:20145239; IBA
- Mks1 (MKS transition zone complex subunit 1): acts upstream of or within, IMP (occurs in node) PMID:21045211; IMP (occurs in cochlea) PMID:21045211
- Nphp3 (nephronophthisis 3 (adolescent)): involved in, ISS; IEA; ISO
- Spef1 (sperm flagellar 1): involved in, ISS
- Znrf3 (zinc and ring finger 3): involved in, IMP PMID:22575959

Further genes annotated to more specific terms (12):
Abl1, Abl2, Ankrd6, Dab2, Gpc3, Lrp6, Mllt3, Nkd1, Plekha4, Sfrp1, Sfrp2, Sfrp5
